Organism: Homo sapiens
Source: ChEA3 tissue library, brain
Content: genes co-expressed with the factor in samples of this tissue

Co-expressed genes (300):
ATP1A1, SIRPA, SYNPO, PFKP, MINK1, JADE2, PRNP, TOM1L2, FKBP8, CLSTN1, CNTNAP1, AP2M1, MGLL, KCNAB2, RAB11FIP5, GABARAPL1, PACSIN1, SPRYD3, NCDN, MICAL2, ITM2C, DGKZ, DKK3, NCS1, MEF2D,
PPP2R2C, NPTXR, SEPTIN5, GRK2, LYNX1, SLC6A17, NBL1, ARF3, CAMTA2, FAIM2, PNPLA6, DMTN, NDRG1, SLC6A1, ZBTB4, NGEF, HCN2, ABR, SNPH, PI4KA, IQSEC2, RPH3A, ADORA1, CBX7, KCNJ9,
CEP170B, ATP2A2, ANXA6, DNM1, TPPP, CAMKK1, PPP3R1, TUBA4A, WBP2, CAMK2A, SLC17A7, SYNGR1, BCL2L2, KIF5A, PSAP, FBXO41, DLG4, MAP4, ICAM5, KLC2, JPH3, SCAMP5, PHYHIP, COBL, SYN2,
RUNDC3A, PPP1R9B, ZNF365, RASGRF1, SLC12A5, CTSD, JPH4, DIRAS1, PRKAR1B, NPTN, KLF9, RP5-1187M17.10, GABBR1, KNDC1, YWHAH, OGDHL, ARHGEF4, KIFC2, IQSEC1, PTK2B, DDN, PIP5K1C, FBXL16, THY1, DNAJC5,
CPLX2, FURIN, TLE5, PLEKHM2, MAPK8IP3, PPP1R16B, CALM3, STX1B, THRA, TOLLIP, NDRG4, RAP1GAP, SEMA7A, GAS7, IDS, EPDR1, GAS2L1, ENO2, ARHGEF25, RUSF1, SFXN3, ATP2B2, GIT1, KIAA0513, GRINA,
ADGRB2, PSD, NOMO2, EEF1A2, ZER1, PNMA8B, NRN1, ANKH, ASPNAT, CTSF, PDE2A, ABTB1, SLC22A17, SCN2B, IQSEC3, PRKCG, SNAP25, SV2A, ITPK1, BRSK1, CRACDL, ZBTB47, DCTN1, SLC60A1, SYP,
CHN1, RAB3A, SLC6A7, SYN1, CLSTN3, IGSF8, PTPA, NFIX, RIMS3, TMEM59L, STXBP1, HR, ABHD8, HPCAL4, MAPRE3, HSPB8, ACO2, PPP1R12C, UNC5A, ATP6V1G2, PHF24, SEPTIN8, HLF, FAM163B, RAP1GAP2,
CLIP3, RAB6B, STX1A, RHOB, SULT4A1, NAPA, SLC25A23, CSRP1, GDI1, HK1, PITPNM3, ST6GALNAC6, HTRA1, CLPTM1, ATP1A2, MAP3K10, NDFIP1, RCAN2, KCNH3, RNF11, CPE, SERPINI1, VSNL1, CAMK2G, PPP2R5B,
HTR5A, EPHB6, TNK2, APBB1, CHRM1, NR1D1, PINK1, NDRG2, ARHGAP23, RASD2, SH3GL2, VIPR1, EPB41L1, KCNK1, SOWAHA, LGI3, KCNS1, MAFK, CAMK2B, SNCB, SLC8A2, RNF112, DPP7, RAPGEFL1, SNAP91,
NOMO1, ATP1A3, DNAJB2, INF2, SYT7, GNAO1, SPOCK1, CD99L2, C1orf115, FAM107A, TNFSF12, RTN3, TESPA1, KIF1A, AIFM3, NEURL1, TMBIM1, ADAM11, NRGN, SHISA4, ANXA11, NSF, ABLIM3, GABRG2, AHCYL1,
TPCN1, ATP6V0A1, CACNG3, ALDOC, MTSS2, PITPNM2, AK5, HPCA, VXN, BSG, GPR162, ITM2B, TMEM130, CCDC3, CACNA1I, RAB6A, TMEM151B, BHLHE41, PRRT1, SPOCK2, GOLGA7B, EXTL1, KLHDC3, CRY2, MADD,
GLS, ADRA1B, RUSC2, GRIN1, LRTM2, AGAP2, AC255361.1, TEF, GRAMD1B, CA11, AGAP3, B4GAT1, ATP2B3, RP11-295K3.1, CAMKK2, PDZD4, SUN2, CLIP2, UNC13A, PPP6R1, BRINP2, NPTX1, APP, FAM131B, AARS1

Transcription factor: BHLHE40 (basic helix-loop-helix family member e40)
